Organism: Homo sapiens
Source: CellMarker 2.0
Tissue: Choroid
Condition: normal

Marker genes (1):
- AIF1 (allograft inflammatory factor 1): experiment (PMID 31712411)

Cell type: Macrophage, Choroid
Cell Ontology: CL:0000235
Papers: Single-cell transcriptomics of the human retinal pigment epithelium and choroid in health and macular degeneration. Proceedings of the National Academy of Sciences of the United States of America 2019 (PMID 31712411)
